Organism: Rattus norvegicus
Source: Rat Genome Database disease ontology annotations
Evidence codes: IDA direct assay; IEP expression pattern; IMP mutant phenotype; ISO sequence orthology

Genes annotated directly (39):
- Avp (arginine vasopressin): IEP PMID:11709626; ISO PMID:24356727
- Bdnf (brain-derived neurotrophic factor): IEP PMID:26659122 | severity, ISO PMID:20553781
- Bmal1 (basic helix-loop-helix ARNT like 1): severity, ISO PMID:20735373
- Calm1 (calmodulin 1): IDA PMID:11072096
- Calm2 (calmodulin 2): IDA PMID:11072096
- Calm3 (calmodulin 3): IDA PMID:11072096
- Clock (clock circadian regulator): severity, ISO PMID:20735373
- Cry1 (cryptochrome circadian regulator 1): severity, ISO PMID:20735373
- Cry2 (cryptochrome circadian regulator 2): ISO PMID:20735373
- Cyp2c6 (cytochrome P450, family 2, subfamily C, polypeptide 6): treatment, ISO PMID:30325732; ISO PMID:31957548
- Dbi (diazepam binding inhibitor, acyl-CoA binding protein): ISO PMID:9526063
- Drd4 (dopamine receptor D4): severity, ISO PMID:20359751
- Fkbp5 (FKBP prolyl isomerase 5): severity, ISO PMID:24603855
- Fos (Fos proto-oncogene, AP-1 transcription factor subunit): IEP PMID:26727528 | treatment, IEP PMID:31778691
- Fosb (FosB proto-oncogene, AP-1 transcription factor subunit): disease progression, ISO PMID:24355551
- Gabra1 (gamma-aminobutyric acid type A receptor subunit alpha 1): IEP PMID:22486438
- Gabrg2 (gamma-aminobutyric acid type A receptor subunit gamma 2): IEP PMID:12488536
- Gal (galanin and GMAP prepropeptide): IEP PMID:12818715
- Gdnf (glial cell derived neurotrophic factor): IDA PMID:31710958
- Gria1 (glutamate ionotropic receptor AMPA type subunit 1): IEP PMID:28865912
- Grin2a (glutamate ionotropic receptor NMDA type subunit 2A): IEP PMID:22486438
- Grin2b (glutamate ionotropic receptor NMDA type subunit 2B): IEP PMID:22486438
- Grin2c (glutamate ionotropic receptor NMDA type subunit 2C): IEP PMID:22486438
- Grin2d (glutamate ionotropic receptor NMDA type subunit 2D): IEP PMID:22486438
- Ngf (nerve growth factor): ISO PMID:8727238
- Npy1r (neuropeptide Y receptor Y1): IEP PMID:20028355
- Npy2r (neuropeptide Y receptor Y2): IMP PMID:21145691; ISO PMID:18828811
- Nr3c1 (nuclear receptor subfamily 3, group C, member 1): IDA PMID:25732140; IEP PMID:11961084; ISO PMID:18801418
- Ntrk2 (neurotrophic receptor tyrosine kinase 2): IEP PMID:26659122 | treatment, IDA PMID:24076087; IDA PMID:37366469
- Pdyn (prodynorphin): IEP PMID:21507157
- Per1 (period circadian regulator 1): severity, ISO PMID:20735373
- Per2 (period circadian regulator 2): severity, ISO PMID:20735373
- Pnoc (prepronociceptin): IEP PMID:21507157 | ameliorates, IMP PMID:21223310
- Pomc (proopiomelanocortin): IEP PMID:11981131; IEP PMID:31117084; ISO PMID:11704624; 1 more
- Prl (prolactin): treatment, ISO PMID:3816539
- Tat (tyrosine aminotransferase): IEP PMID:11022015
- Tdo2 (tryptophan 2,3-dioxygenase): IEP PMID:11022015
- Tlr2 (toll-like receptor 2): ISO PMID:37058088
- Trpv1 (transient receptor potential cation channel, subfamily V, member 1): treatment, IMP PMID:30676422

Shown not to apply (1):
- Cyp2c6 : no association, ISO PMID:27099220

Further genes annotated to more specific terms (8):
Cacna1d, Cck, Cnr1, Drd2, Npy5r, Ptgs2, Slc29a1, Slc6a3

Disease: alcohol withdrawal syndrome
The symptoms of this medical condition occur following a reduction in alcohol use after a period of excessive use and ranges from such minor symptoms as insomnia and tremulousness to severe complications such as withdrawal seizures and delirium tremens. Although the history and physical examination usually are sufficient to diagnose alcohol withdrawal syndrome, other conditions may present with similar symptoms.
Identifier: DOID:9002735
Synonyms: AWS
Parent terms: is a withdrawal disorder; is a Alcohol-Related Disorders
Child terms with annotated genes: Alcohol Withdrawal Delirium (5); Alcohol Withdrawal Seizures (6)
